GO term: RNA polymerase III type 3 promoter sequence-specific DNA binding
Species: Nakaseomyces glabratus CBS 138
Database: Gene Ontology annotations
Description: Binding to a sequence of DNA that is a part of a type 3 promoter that controls transcription by RNA polymerase III (Pol III). A type 3 Pol III promoter is composed of elements upstream of the transcription start site, including a TATA box. The human U6 snRNA gene has a type 3 promoter. Type 3 Pol III promoters have not been observed in S. cerevisiae.
Identifier: GO:0001006
Parent terms: is a RNA polymerase III cis-regulatory region sequence-specific DNA binding
Aspect: molecular function
Evidence codes: IEA electronic annotation

Genes annotated directly (2):
- CAGL0I06688g: enables, IEA
- CAGL0F08151g: enables, IEA
